Organism: Rattus norvegicus
Source: miEAA, GO Annotations indirect mature

microRNAs (2):
rno-miR-181a-5p, rno-miR-218a-5p

microRNA set: positive regulation of cytosolic calcium ion concentration involved in phospholipase C-activating G protein-coupled signaling pathway (GO:0051482)
